Organism: Macaca mulatta
Source: Gene Ontology annotations
Aspect: molecular function
Evidence codes: IEA electronic annotation

Genes annotated directly (2):
- BCAT1 (branched chain amino acid transaminase 1): enables, IEA
- BCAT2 (branched chain amino acid transaminase 2): enables, IEA

GO term: branched-chain-amino-acid:2-oxoglutarate transaminase activity
Catalysis of the reaction: a branched-chain amino acid (L-leucine, L-isoleucine and L-valine) + 2-oxoglutarate = L-glutamate + a 2-oxocarboxylate derived from the branched-chain amino acid.
Identifier: GO:0004084
Synonyms: branched-chain amino acid aminotransferase activity; branched-chain-amino-acid transaminase activity
Parent terms: is a amino acid transaminase activity
Child terms with annotated genes: L-leucine:2-oxoglutarate transaminase activity (2); L-valine:2-oxoglutarate transaminase activity (2); L-isoleucine:2-oxoglutarate transaminase activity (2)
